Organism: Homo sapiens
Source: Probes & Drugs

Targets (4):
- ERBB2 (erb-b2 receptor tyrosine kinase 2): biochemical pActivity 7.1
- HSP90AB1 (heat shock protein 90 alpha family class B member 1): biochemical pActivity 5.62; cellular pActivity 7.2
- CDC37 (cell division cycle 37, HSP90 cochaperone): biochemical pActivity 7.22
- HSP90AA1 (heat shock protein 90 alpha family class A member 1): biochemical pActivity 7.3

Compound: PU-DZ 8
